Organism: Homo sapiens
Source: Rat Genome Database disease ontology annotations
Evidence codes: IAGP association of genotype and phenotype

Genes annotated directly (1):
- MYZAP (myocardial zonula adherens protein): IAGP from OMIM

Disease: dilated cardiomyopathy 2K
A dilated cardiomyopathy characterized by predominantly left ventricular involvement, although patients with biventricular disease have been observed that has material basis in homozygous or compound heterozygous mutation within the GRINL1A complex transcription unit on chromosome 15q21.3, affecting the MYZAP and or GCOM1 genes.
Identifier: DOID:0061415
Synonyms: CMD2K; Dilated Cardiomyopathy 2K
Parent terms: is a autosomal recessive disease; is a dilated cardiomyopathy
